GO term: SUMO-targeted ubiquitin ligase complex
Species: Drosophila melanogaster
Database: Gene Ontology annotations
Description: A nuclear ubiquitin ligase complex that specifically targets SUMOylated proteins; the complex is formed of homodimers or heterodimers of RNF4 family ubiquitin ligases and is conserved in eukaryotes.
Identifier: GO:0033768
Parent terms: is a nuclear ubiquitin ligase complex
Aspect: cellular component
Evidence codes: IC inferred by curator

Genes annotated directly (1):
- dgrn (degringolade): part of, IC PMID:21343912
